Organism: Drosophila melanogaster
Source: Gene Ontology annotations
Aspect: molecular function
Evidence codes: IBA biological aspect of ancestor; IDA direct assay; IEA electronic annotation; ISS sequence or structural similarity

Genes annotated directly (6):
- Dna2 (DNA replication helicase/nuclease 2): enables, ISS; IBA; IEA
- Fen1: enables, IBA; IEA
- Gen: enables, IDA PMID:28369583; IBA; IEA
- mus201 (mutagen-sensitive 201): enables, IBA; IEA
- slx1 (nuclease slx1): enables, IEA; IBA
- tos (tosca): enables, IBA

GO term: 5'-flap endonuclease activity
Catalysis of the cleavage of a 5' flap structure in DNA, but not other DNA structures; processes the 5' ends of Okazaki fragments in lagging strand DNA synthesis.
Identifier: GO:0017108
Synonyms: 5' flap endonuclease activity
Parent terms: is a DNA endonuclease activity, producing 5'-phosphomonoesters; is a flap endonuclease activity
